Intestinal Polyposis
Homo sapiens, Enrichr library GeDiPNet 2023

Set type: genes associated with a disease
Resource: http://gedipnet.bicnirrh.res.in/

Genes (37):
TRIP13, BUB1, PIK3CA, GDNF, MSH2, ENG, EPCAM, RET, COMP, CTNNB1, SEMA3C, PTEN, PDGFRA, BUB3, SEMA3D, CEP57, NRTN, SEC23B, PMS1, PMS2, ACVRL1, KRAS, SMAD4, GDF2, MLH3,
FAN1, MSH6, APC, EDN3, ECE1, TGFBR2, MLH1, MUTYH, BUB1B, EDNRB, STK11, GNAS
